Set: Tremor, Muscle
Species: Homo sapiens
Database: Enrichr library DisGeNET
Set type: genes associated with a disease
Resource: https://www.disgenet.org

Genes (9):
ACHE, ADORA2A, ADRB2, ATP7A, CHRM4, CYP2D6, HTR1A, SCN8A, TRH
